GO term: inositol metabolic process
Species: Dictyostelium discoideum
Database: Gene Ontology annotations
Description: The chemical reactions and pathways involving inositol, 1,2,3,4,5,6-cyclohexanehexol, a growth factor for animals and microorganisms.
Identifier: GO:0006020
Synonyms: inositol metabolism; vitamin Bh metabolic process; vitamin Bh metabolism
Parent terms: is a polyol metabolic process
Child terms with annotated genes: inositol biosynthetic process (2); inositol catabolic process (1)
Aspect: biological process
Evidence codes: IBA biological aspect of ancestor; ISS sequence or structural similarity

Genes annotated directly (2):
- impa1 (inositol monophosphatase): involved in, IBA
- ireA (IRE family protein kinase): acts upstream of or within, ISS

Further genes annotated to more specific terms (2):
- ino1 (inositol-3-phosphate synthase)
- miox (inositol oxygenase)
